Organism: Homo sapiens
Source: Human Phenotype Ontology gene annotations

Genes with this phenotype in their diseases (21):
- ADAR (adenosine deaminase RNA specific): Aicardi-Goutières syndrome (ORPHA:51, frequent)
- AQP2 (aquaporin 2): diabetes insipidus, nephrogenic, autosomal (OMIM:125800)
- AVPR2 (arginine vasopressin receptor 2): diabetes insipidus, nephrogenic, X-linked (OMIM:304800)
- CRLS1 (cardiolipin synthase 1): combined oxidative phosphorylation deficiency 57 (OMIM:620167, 1/4)
- GALC (galactosylceramidase): Infantile Krabbe disease (ORPHA:206436, very frequent)
- IFIH1 (interferon induced with helicase C domain 1): Aicardi-Goutières syndrome (ORPHA:51, frequent)
- LAMA3 (laminin subunit alpha 3): Severe generalized junctional epidermolysis bullosa (ORPHA:79404, occasional)
- LAMB3 (laminin subunit beta 3): Severe generalized junctional epidermolysis bullosa (ORPHA:79404, occasional)
- LAMC2 (laminin subunit gamma 2): Severe generalized junctional epidermolysis bullosa (ORPHA:79404, occasional)
- LSM11 (LSM11, U7 small nuclear RNA associated): Aicardi-Goutières syndrome (ORPHA:51, frequent)
- NKX2-1 (NK2 homeobox 1): Brain-lung-thyroid syndrome (ORPHA:209905, very rare)
- NTRK1 (neurotrophic receptor tyrosine kinase 1): Hereditary sensory and autonomic neuropathy type 4 (ORPHA:642, occasional)
- PLD4 (phospholipase D family member 4): Systemic Lupus Erythematosus 18 (OMIM:621369, 1/1)
- PSAP (prosaposin): Infantile Krabbe disease (ORPHA:206436, very frequent)
- RNASEH2A (ribonuclease H2 subunit A): Aicardi-Goutières syndrome (ORPHA:51, frequent)
- RNASEH2B (ribonuclease H2 subunit B): Aicardi-Goutières syndrome (ORPHA:51, frequent)
- RNASEH2C (ribonuclease H2 subunit C): Aicardi-Goutières syndrome (ORPHA:51, frequent)
- RNU7-1 (RNA, U7 small nuclear 1): Aicardi-Goutières syndrome (ORPHA:51, frequent)
- SAMHD1 (SAM and HD domain containing deoxynucleoside triphosphate triphosphohydrolase 1): Aicardi-Goutières syndrome (ORPHA:51, frequent)
- TMEM165 (transmembrane protein 165): TMEM165-congenital disorder of glycosylation (OMIM:614727, 1/4)
- TREX1 (three prime repair exonuclease 1): Aicardi-Goutières syndrome (ORPHA:51, frequent)

Phenotype: Unexplained fevers
Episodes of fever for which no infectious cause can be identified.
Identifier: HP:0001955
Parent terms: is a Fever
